Transcription factor: ZFAT (zinc finger and AT-hook domain containing)
Species: Homo sapiens
Database: ChEA3 tissue library, prostate
Content: genes co-expressed with the factor in samples of this tissue

Co-expressed genes (300):
RIOX1, KRT18P4, GBGT1, POLR1HASP, PDPR, ZNF629, ALPP, AF011889.5, PARGP1, RP11-252A24.2, CD99P1, ZNRF2P2, ZBTB32, RP11-505K9.4, VPS11, CSPG4P11, FDPSP7, SDHAP1, TRIOBP, CCDC180, TRGV3, RP11-697N18.3, JRK, RBM19, BMS1P2,
BMS1P7, BPIFB9P, RP11-477J21.2, RP11-17M15.2, CYP2G1P, CLCP1, AL365273.1, SLC71A3P, NFATC3, OR2A1, ANKFN1, RP11-407P15.1, CHST4, RP4-809F18.1, ZNF839, AC010642.2, RPL23AP51, UBE2Q2P1, KRT8P47, RP11-64D22.5, GS1-114I9.3, ZBTB45P1, TCAF2P1, SIGLEC6, RP11-123K3.4,
PLA2G15, CCDC33, CTD-2666L21.1, RP11-145E5.5, PKD1L3, CICP4, RP11-212P7.1, DMBT1, TANGO6, RP11-157L3.6, ZNF550, POM121L9P, ADGRE1, RAB40AL, FAM90A2P, GOLGA2P2Y, TRMT44, RP11-433C9.3, RP4-614O4.11, AC073135.8, CICP6, XX-FW81066F1.2, ALPI, AC005779.2, SLC6A21P,
CLDN34, RP11-726G1.1, MOXD2P, AC025263.3, CR848007.2, SPDYE18, ULK4P2, KLF17P2, AC023908.1, RP11-1221G12.2, PARP4P3, DEFB109B, ANKRD18CP, RP1-172N19.1, RP11-15B24.3, TMEM247, RP11-844P9.2, ULK4P1, REG3A, UBE2Q2P16, ZNF705A, PPP1R2P1, AC055876.1, WFIKKN2, SIGLEC22P,
RP13-33H18.1, RP11-402G3.5, LGALS17A, RP11-192I24.1, CTD-2285G11.1, CSH2, RP11-605P22.1, AP005242.1, GLUD1P6, RP11-382B18.5, CSH1, DEFB131A, RP13-210D15.9, GRIFIN, LILRA4, RP5-937E21.8, PGA5, SUGT1, RPL13P6, PFN1P3, LDC1P, RP11-303G3.6, DASS-23B5.1, RP13-210D15.4, GS1-600G8.4,
AC004381.8, RP11-403P17.5, TSSK1B, TRGV1, RP11-586K12.13, RP11-215A19.2, RP11-403F21.4, CTD-2547E10.6, GS1-259H13.13, IDSP1, OR8T1P, SAA2-SAA4, RP11-23J9.7, RP11-342A23.1, IL21, CTXN2, ZNF831, ARSLP1, ZNF512, PGA4, GPR79P, RP11-481L19.3, AC007228.8, RP11-236F9.2, GCSHP3,
GOLGA8M, RP11-403I13.4, TRGV5, RP11-307N16.6, EEF1DP2, RP11-536C10.20, RP11-506K19.1, MRPL35P3, FER1L5, BMS1P21, PPP2R2D, RP11-343C2.7, RP11-23J9.6, IGKJ2, INSL6, OR6E1P, PRIM2, AC093724.2, ANKRD62P1, GS1-124K5.8, GXYLT1P4, RP13-228J13.10, RBMY2BP, FAM74A3, TBC1D26,
ACTG1P10, MALRD1, FIGNL2, RP11-100G15.10, ACOT6, ENPP7P1, CTD-2313N18.7, CASP8AP2, GOLGA8O, DEFB109D, HSFY2, AC018804.6, CYP4A26P, AC093063.2, IMPA1P1, PDXDC2P, RP11-474N8.9, ATXN3L, PPP1R2P4, UBXN8, C5orf67, RP11-885B4.2, KRT8P50, CCDC175, NME2P1,
RP11-536C10.12, RP11-55J15.2, ENDOU, AP000304.12, RP11-727A23.8, CSPG4P5, CEP164P1, OR9K1P, OR7E101P, FAM90A24, RP11-77K12.5, ANTXRLP1, INHCAP, FAM238A, LINC00674, RP11-100G15.12, BMS1P3, CTXND1, ZNF705EP, ZNF839P1, RP11-369J21.13, AP002884.2, PYY2, ENPP7P7, MRPL42P4,
RP11-346J10.2, RP11-508N22.9, MTTP, PRSS51, OR4A40P, CLEC20A, GUCY2C, HCG27, SLC45A4, ENPP7P3, FGF10, SMIM2, RP11-141C7.5, CTD-2649C14.1, CCL3L3, NR2E3, UBE2Q2P6, UBE2Q2P11, AGAP1, ACKR5, ENPP7P4, CLEC19A, OR5BT1P, UGT2A3, GLUD1P2,
RP11-402G3.3, MRAP, CCDC196, PGBD4P3, SEPTIN7P6, RP11-1223D19.1, MEI4, RPL23AP11, BMS1P17, OR2A42, IGKJ1, ZRANB1, LGALS9DP, RP11-81A22.5, ADGRG3, FAM187B2P, RNF186, AC090774.2, BCRP7, RP11-193F5.4, RP11-795F19.5, ZFP92, RP11-392E22.5, CSPG4P13, PLGLB2,
CTB-161M19.2, OR52V1P, GRIP2, PTP4A1P6, ESRRAP2, OOSP1, ENPP7P2, AC108938.5, CDX1, RP11-213G2.1, RP11-69H7.2, SPTLC1P1, RP11-141C7.2, OR5E1P, RP11-343C2.9, ABCB1, C3orf85, RP11-458D21.5, AC016582.2, RPSAP41, RP11-182J1.14, RP11-727A23.1, UBE2Q2P2, ULK4, RP11-401E9.3
